# arrhythmogenic right ventricular dysplasia 9

Organism: Rattus norvegicus
Source: Alliance of Genome Resources disease annotations
Evidence codes: IEA electronic annotation

An arrhythmogenic right ventricular dysplasia that has material basis in heterozygous mutations in the PKP2 gene on chromosome 12p11.

Associated genes (1):
- Pkp2 (plakophilin 2): implicated via orthology, IEA based on PKP2 (Hsa)

Identifier: DOID:0110077
Synonyms: arrhythmogenic right ventricular cardiomyopathy 9; arrhythmogenic right ventricular cardiomyopathy, type 9; ARVC9; ARVD9; familial arrhythmogenic right ventricular dysplasia 9
Parent terms: is a arrhythmogenic right ventricular cardiomyopathy; is a autosomal dominant disease
